# protein tyrosine/serine/threonine phosphatase activity

Organism: Xenopus tropicalis
Source: Gene Ontology annotations
Aspect: molecular function
Evidence codes: IBA biological aspect of ancestor; IEA electronic annotation; ISS sequence or structural similarity

Catalysis of the reactions: protein serine + H2O = protein serine + phosphate; protein threonine phosphate + H2O = protein threonine + phosphate; and protein tyrosine phosphate + H2O = protein tyrosine + phosphate.

Genes annotated directly (4):
- dusp13b.2 (dual specificity phosphatase 13B gene 2): enables, IEA
- dusp19 (dual specificity phosphatase 19): enables, IEA
- dusp29 (dual specificity phosphatase 29): enables, IEA; ISS; IBA
- LOC100492691: enables, IBA

Genes annotated directly: enables, IEA; IBA (6):
- styxl2 (serine/threonine/tyrosine interacting like 2)
- dusp13b.3 (dual specificity protein phosphatase 13B gene 3)
- dusp3 (dual specificity phosphatase 3)
- dusp26 (dual specificity phosphatase 26)
- dusp13b (dual specificity phosphatase 13B gene 1)
- dusp12 (dual specificity phosphatase 12)

Further genes annotated to more specific terms (13):
- dusp1 (dual specificity phosphatase 1)
- dusp10 (dual specificity phosphatase 10, gene 1)
- dusp10.2 (dual specificity phosphatase 10, gene 2)
- dusp14 (dual specificity phosphatase 14)
- dusp16 (dual specificity phosphatase 16)
- dusp18 (dual specificity phosphatase 18)
- dusp28 (dual specificity phosphatase 28)
- dusp4 (dual specificity phosphatase 4)
- dusp5 (dual specificity phosphatase 5)
- dusp6 (dual specificity phosphatase 6)
- dusp7 (dual specificity phosphatase 7)
- dusp8 (dual specificity phosphatase 8)
- dusp9 (dual specificity phosphatase 9)

Identifier: GO:0008138
Parent terms: is a phosphoprotein phosphatase activity
Child terms with annotated genes: JUN kinase phosphatase activity (1); MAP kinase tyrosine/serine/threonine phosphatase activity (13)
